Relations of Homo sapiens ZNF621 in curated interaction databases, through Pathway Commons

ZNF621 interacts with ARSK (BioGRID) [PMID 33961781]; CBX5 (IntAct/BioGRID) [PMID 26186194, 28514442, 33961781]; CCL1 (IntAct) [PMID 33179750]; DCAF4 (BioGRID) [PMID 37689310]; LRP4 (IntAct/BioGRID) [PMID 26186194, 28514442, 33961781]; TNFSF9 (IntAct) [PMID 33179750]; TRIM27 (IntAct/BioGRID) [PMID 26186194, 28514442, 33961781]; TRIM28 (IntAct/BioGRID) [PMID 26186194, 28514442, 33961781]; TRIM39 (IntAct/BioGRID) [PMID 26186194, 28514442, 33961781].